# hydroxymethylglutaryl-CoA synthase activity

Organism: Homo sapiens
Source: Gene Ontology annotations
Aspect: molecular function
Evidence codes: EXP inferred from experiment; IBA biological aspect of ancestor; IEA electronic annotation; IMP mutant phenotype; ISS sequence or structural similarity; TAS traceable author statement

Catalysis of the reaction: acetoacetyl-CoA + acetyl-CoA + H2O = (S)-3-hydroxy-3-methylglutaryl-CoA + CoA + H+.

Genes annotated directly (2):
- HMGCS1 (3-hydroxy-3-methylglutaryl-CoA synthase 1): enables, TAS PMID:7913309; TAS; IEA; IBA
- HMGCS2 (3-hydroxy-3-methylglutaryl-CoA synthase 2): enables, EXP PMID:11228257; IMP PMID:23751782; EXP PMID:29597274; TAS; 3 more

Identifier: GO:0004421
Parent terms: is a acyltransferase activity, acyl groups converted into alkyl on transfer
